WAY-325417
Homo sapiens, Probes & Drugs

Targets (4):
- FTL (ferritin light chain): biochemical pActivity 4.3
- RORC (RAR related orphan receptor C): biochemical pActivity 4.45
- NPC1 (NPC intracellular cholesterol transporter 1): biochemical pActivity 6.35
- RAB9A (RAB9A, member RAS oncogene family): biochemical pActivity 6.45
